microRNA set: Naa30
Species: Mus musculus
Database: miEAA, NPInter mature

microRNAs (2):
- mmu-miR-223-3p
- mmu-miR-599
